renal osteodystrophy
Mus musculus, Alliance of Genome Resources disease annotations

Decalcification of bone or abnormal bone development due to chronic KIDNEY DISEASES, in which 1,25-DIHYDROXYVITAMIN D3 synthesis by the kidneys is impaired, leading to reduced negative feedback on PARATHYROID HORMONE. The resulting SECONDARY HYPERPARATHYROIDISM eventually leads to bone disorders.

Identifier: DOID:13068
Synonyms: Chronic kidney disease-mineral and bone disorder; CKD-MBD; renal osteodystrophies; renal rickets
Parent terms: is a rickets; is a secondary hyperparathyroidism; is a kidney disease
Evidence codes: IEA electronic annotation

Associated genes (1):
- Pth (parathyroid hormone): marker via orthology, IEA based on PTH (Hsa)
